microRNA set: Retinol metabolism
Species: Homo sapiens
Database: miEAA, miRPathDB KEGG mature

microRNAs (6):
- hsa-miR-376c-3p
- hsa-miR-4645-3p
- hsa-miR-4436b-5p
- hsa-miR-548u
- hsa-miR-143-3p
- hsa-miR-6509-3p
